# retinal bipolar neuron differentiation

Organism: Gallus gallus
Source: Gene Ontology annotations
Aspect: biological process
Evidence codes: IEA electronic annotation

The process in which a relatively unspecialized cell acquires specialized features of a bipolar cell, the last neuron to be generated in the retina.

Genes annotated directly (1):
- ZHX2 (zinc fingers and homeoboxes 2): involved in, IEA

Identifier: GO:0060040
Parent terms: is a glutamatergic neuron differentiation; part of neural retina development; part of retina morphogenesis in camera-type eye
